Organism: Homo sapiens
Source: miEAA, miRTarBase mature

microRNAs (4):
hsa-miR-192-5p, hsa-miR-215-5p, hsa-miR-218-5p, hsa-miR-449a

microRNA set: PKP4
